# Cancer cell, Brain, Brain Cancer

Organism: Mus musculus
Source: CellMarker 2.0
Tissue: Brain
Condition: Brain Cancer

Marker genes (1):
- Spocd1 (SPOC domain containing 1): experiment (PMID 33443570)

Cell Ontology: CL:0001064
Papers: An Arf/Rab cascade controls the growth and invasiveness of glioblastoma. The Journal of cell biology 2021 (PMID 33443570)
